Gene list: regulation of transcription initiation from RNA polymerase II promoter (GO:0060260)
Species: Drosophila melanogaster
Database: FlyEnrichr library GO Biological Process 2018
Set type: genes annotated to a Gene Ontology biological process

Genes (15):
x16, Rbp1, SF2, Tbp, B52, Taf1, Taf2, Rbp1-like, NC2beta, Rsf1, Srp54, SC35, Ssb-c31a, Sec13, Nup98-96
